GO term: negative regulation of apoptotic cell clearance
Species: Homo sapiens
Database: Gene Ontology annotations
Description: Any process that stops, prevents or reduces the frequency, rate or extent of apoptotic cell clearance.
Identifier: GO:2000426
Synonyms: negative regulation of apoptotic cell removal; negative regulation of efferocytosis; negative regulation of programmed cell clearance
Parent terms: is a negative regulation of phagocytosis; is a regulation of apoptotic cell clearance
Regulates: negatively regulates apoptotic cell clearance
Aspect: biological process
Evidence codes: IDA direct assay; ISS sequence or structural similarity

Genes annotated directly (2):
- CD300LF (CD300 molecule like family member f): involved in, ISS
- HMGB1 (high mobility group box 1): involved in, IDA PMID:20826760
